Myositis
Homo sapiens, Comparative Toxicogenomics Database

Identifier: MESH:D009220

Marker or mechanism genes (5):
- IGHG1 (immunoglobulin heavy constant gamma 1 (G1m marker)): PMID 18821675
- IGHG2 (immunoglobulin heavy constant gamma 2 (G2m marker)): PMID 18821675
- IGKC (immunoglobulin kappa constant): PMID 18821675
- IL1RN (interleukin 1 receptor antagonist): PMID 10886238
- TARS1 (threonyl-tRNA synthetase 1): PMID 23425968
